3M complex
Mus musculus, Gene Ontology annotations

A protein complex, at least composed of CUL7, CCDC8 and OBSL1, that is required for maintaining microtubule and genome integrity.

Identifier: GO:1990393
Parent terms: is a protein-containing complex
Aspect: cellular component
Evidence codes: IBA biological aspect of ancestor; IEA electronic annotation; ISO sequence orthology; ISS sequence or structural similarity

Genes annotated directly (5):
- Ankra2 (ankyrin repeat family A member 2): colocalizes with, ISS; IEA; ISO
- Ccdc8 (coiled-coil domain containing 8): part of, ISS; IBA; ISO
- Cul7 (cullin 7): part of, ISS; IBA; IEA; ISO
- Fbxw8 (F-box and WD-40 domain protein 8): colocalizes with, ISS; IEA; ISO
- Obsl1 (obscurin-like 1): part of, ISS; IBA; ISO
